# peptide modification (GO:0031179)

Organism: Danio rerio
Source: FishEnrichr library GO Biological Process GeneRIF
Set type: genes linked to the term through PubMed papers that mention both

Genes (9):
cd2ap, il13, il4, mecp2, tet1, tet3, tnksa, tnksb, usp18
